Gene set: H3K4me3_fibroblast of skin of abdomen_hg19_1
Species: Homo sapiens
Database: Harmonizome dataset ENCODE Histone Modification Site Profiles
Set type: histone modification site profile
Association: gene-histone modification site profile associations by modification of histone near gene in cell line
Measurement: histone DNA-binding by ChIP-seq

Genes (2163):
A2M, A4GALT, AAAS, AACS, AADAT, AAGAB, AAK1, AAMDC, AAMP, AANAT, AAR2, AARD, AARS1, AARS2, AARSD1, AASDH, AASDHPPT, AASS, AATF, ABAT, ABCA1, ABCA11P, ABCA17P, ABCA2, ABCA3,
ABCA5, ABCA6, ABCA7, ABCA8, ABCA9, ABCB10, ABCB4, ABCB6, ABCB7, ABCB8, ABCB9, ABCC1, ABCC10, ABCC3, ABCC4, ABCC5, ABCD1, ABCD2, ABCD3, ABCD4, ABCE1, ABCF2, ABCF3, ABCG2, ABCG4,
ABHD1, ABHD10, ABHD11, ABHD12, ABHD13, ABHD14A, ABHD14A-ACY1, ABHD14B, ABHD15, ABHD17A, ABHD17B, ABHD17C, ABHD18, ABHD2, ABHD3, ABHD4, ABHD5, ABHD6, ABHD8, ABI1, ABI2, ABI3BP, ABL1, ABL2, ABLIM1,
ABLIM2, ABLIM3, ABR, ABRACL, ABT1, ABTB1, ABTB2, ABTB3, ACAA1, ACAA2, ACACA, ACAD10, ACAD11, ACAD8, ACAD9, ACADL, ACADM, ACADS, ACADSB, ACADVL, ACAN, ACAP2, ACAP3, ACAT1, ACAT2,
ACBD3, ACBD4, ACBD5, ACBD6, ACBD7, ACCS, ACD, ACE, ACER2, ACER3, ACHE, ACIN1, ACKR3, ACKR4, ACLY, ACO1, ACO2, ACOT1, ACOT11, ACOT12, ACOT13, ACOT2, ACOT4, ACOT7, ACOT8,
ACOT9, ACOX1, ACOX2, ACOX3, ACP1, ACP2, ACP5, ACP6, ACRBP, ACSF2, ACSF3, ACSL1, ACSL3, ACSL4, ACSL5, ACSL6, ACSM3, ACSS1, ACSS2, ACSS3, ACTA2, ACTB, ACTC1, ACTG1, ACTL10,
ACTL6A, ACTMAP, ACTN1, ACTN2, ACTN3, ACTN4, ACTR10, ACTR1A, ACTR1B, ACTR2, ACTR3, ACTR3B, ACTR3C, ACTR5, ACTR6, ACTR8, ACTRT3, ACVR1, ACVR1B, ACVR1C, ACVR2A, ACVR2B, ACVRL1, ACY1, ACYP1,
ACYP2, ADA, ADAM10, ADAM11, ADAM12, ADAM15, ADAM17, ADAM19, ADAM22, ADAM23, ADAM32, ADAM33, ADAM9, ADAMTS1, ADAMTS10, ADAMTS12, ADAMTS14, ADAMTS15, ADAMTS17, ADAMTS2, ADAMTS3, ADAMTS4, ADAMTS5, ADAMTS6, ADAMTS7,
ADAMTS8, ADAMTS9, ADAMTS9-AS2, ADAMTSL1, ADAMTSL4, ADAMTSL5, ADAP1, ADAR, ADARB1, ADAT1, ADAT2, ADAT3, ADCK1, ADCK2, ADCK5, ADCY1, ADCY2, ADCY3, ADCY4, ADCY5, ADCY6, ADCY8, ADCY9, ADD1, ADD2,
ADD3, ADGB, ADGRA2, ADGRA3, ADGRB2, ADGRB3, ADGRD1, ADGRD2, ADGRE2, ADGRE5, ADGRF3, ADGRG2, ADGRG6, ADGRL1, ADGRL2, ADGRL4, ADGRV1, ADH1B, ADH5, ADHFE1, ADI1, ADIPOR1, ADIPOR2, ADIRF, ADISSP,
ADK, ADM, ADM2, ADM5, ADNP, ADNP2, ADO, ADORA1, ADORA2A-AS1, ADORA2B, ADPGK, ADPRH, ADPRHL1, ADPRM, ADPRS, ADRA1A, ADRA1B, ADRA1D, ADRA2A, ADRA2C, ADRB1, ADRB2, ADRM1, ADSL, ADSS1,
ADSS2, AEBP1, AEBP2, AEN, AFAP1, AFAP1L1, AFAP1L2, AFF1, AFF2, AFF4, AFG3L1P, AFG3L2, AFMID, AFTPH, AGA, AGAP1, AGAP11, AGAP3, AGBL2, AGBL3, AGBL4, AGBL5, AGFG1, AGFG2, AGGF1,
AGK, AGL, AGMAT, AGMO, AGO1, AGO2, AGO3, AGO4, AGPAT1, AGPAT2, AGPAT3, AGPAT4, AGPAT5, AGPS, AGRN, AGT, AGTPBP1, AGTR1, AGTRAP, AHCTF1, AHCY, AHCYL1, AHCYL2, AHDC1, AHI1,
AHNAK, AHNAK2, AHR, AHSA1, AHSA2P, AHSP, AIDA, AIFM1, AIFM2, AIFM3, AIG1, AIMP1, AIMP2, AIP, AIRIM, AJAP1, AJM1, AJUBA, AK1, AK2, AK3, AK4, AK5, AK7, AK8,
AK9, AKAP1, AKAP10, AKAP11, AKAP12, AKAP13, AKAP5, AKAP7, AKAP8, AKAP8L, AKAP9, AKIP1, AKIRIN1, AKIRIN2, AKNA, AKR1A1, AKR1B1, AKR1B10, AKR1B15, AKR1C1, AKR1E2, AKR7A2, AKR7A3, AKR7L, AKT1,
AKT1S1, AKT2, AKT3, AKTIP, ALAD, ALAS1, ALCAM, ALDH16A1, ALDH18A1, ALDH1A1, ALDH1A2, ALDH1A3, ALDH1B1, ALDH1L1, ALDH1L2, ALDH2, ALDH3A2, ALDH3B1, ALDH4A1, ALDH5A1, ALDH6A1, ALDH7A1, ALDH9A1, ALDOA, ALDOC,
ALG1, ALG10, ALG10B, ALG11, ALG12, ALG13, ALG14, ALG2, ALG3, ALG5, ALG6, ALG8, ALG9, ALK, ALKBH1, ALKBH2, ALKBH3, ALKBH4, ALKBH5, ALKBH6, ALKBH7, ALKBH8, ALMS1, ALOX12, ALOX15P1,
ALOXE3, ALPK1, ALPL, ALS2, ALS2CL, ALX1, ALX4, ALYREF, AMACR, AMD1, AMDHD1, AMDHD2, AMER1, AMER2, AMFR, AMIGO1, AMIGO2, AMIGO3, AMMECR1L, AMN1, AMOT, AMOTL1, AMOTL2, AMPD2, AMPD3,
AMPH, AMZ2, AMZ2P1, ANAPC1, ANAPC10, ANAPC11, ANAPC13, ANAPC15, ANAPC16, ANAPC2, ANAPC4, ANAPC5, ANAPC7, ANG, ANGEL1, ANGEL2, ANGPT1, ANGPTL1, ANGPTL2, ANGPTL4, ANGPTL5, ANK2, ANK3, ANKAR, ANKDD1A,
ANKEF1, ANKFY1, ANKH, ANKHD1, ANKHD1-EIF4EBP3, ANKIB1, ANKLE1, ANKLE2, ANKMY1, ANKMY2, ANKRA2, ANKRD1, ANKRD10, ANKRD11, ANKRD12, ANKRD13A, ANKRD13B, ANKRD13C, ANKRD13D, ANKRD16, ANKRD17, ANKRD18A, ANKRD18B, ANKRD18DP, ANKRD19P,
ANKRD20A11P, ANKRD20A5P, ANKRD24, ANKRD26, ANKRD27, ANKRD28, ANKRD29, ANKRD30BL, ANKRD31, ANKRD33, ANKRD33B, ANKRD34A, ANKRD34B, ANKRD35, ANKRD36, ANKRD36B, ANKRD36BP2, ANKRD37, ANKRD39, ANKRD40, ANKRD42, ANKRD44, ANKRD45, ANKRD46, ANKRD49,
ANKRD50, ANKRD52, ANKRD53, ANKRD54, ANKRD6, ANKRD63, ANKRD65, ANKRD9, ANKS1A, ANKS1B, ANKS3, ANKS6, ANKZF1, ANLN, ANO10, ANO2, ANO3, ANO4, ANO5, ANO6, ANO8, ANP32A, ANP32B, ANP32E, ANPEP,
ANTXR1, ANTXR2, ANTXRL, ANXA1, ANXA11, ANXA2, ANXA2R, ANXA3, ANXA4, ANXA5, ANXA6, ANXA7, AOPEP, AOX1, AP1AR, AP1B1, AP1G1, AP1G2, AP1M1, AP1S1, AP1S2, AP1S3, AP2A1, AP2A2, AP2B1,
AP2M1, AP2S1, AP3B1, AP3B2, AP3D1, AP3M1, AP3M2, AP3S1, AP3S2, AP4B1, AP4E1, AP4M1, AP4S1, AP5M1, AP5S1, AP5Z1, APAF1, APBA1, APBA3, APBB1, APBB1IP, APBB2, APBB3, APC, APC2,
APCDD1, APCDD1L, APEH, APEX1, APEX2, APH1A, APH1B, API5, APIP, APLF, APLN, APLP1, APLP2, APMAP, APOA1, APOA2, APOBEC3B, APOBEC3C, APOBEC3D, APOBEC3F, APOBEC3G, APOC1, APOD, APOL1, APOL2,
APOL6, APOLD1, APOM, APOO, APOOL, APP, APPBP2, APPL1, APPL2, APRT, APTX, AQP1, AQP11, AQP3, AQP9, AQR, AR, ARAF, ARAP1, ARAP3, ARC, ARCN1, AREG, AREL1, ARF1,
ARF3, ARF4, ARF5, ARF6, ARFGAP1, ARFGAP2, ARFGAP3, ARFGEF1, ARFGEF2, ARFGEF3, ARFIP1, ARFIP2, ARFRP1, ARG2, ARGLU1, ARHGAP1, ARHGAP10, ARHGAP11A, ARHGAP11B, ARHGAP12, ARHGAP17, ARHGAP18, ARHGAP19, ARHGAP19-SLIT1, ARHGAP20,
ARHGAP21, ARHGAP22, ARHGAP23, ARHGAP24, ARHGAP26, ARHGAP29, ARHGAP31, ARHGAP33, ARHGAP4, ARHGAP42, ARHGAP44, ARHGAP5, ARHGAP5-AS1, ARHGAP6, ARHGAP8, ARHGDIA, ARHGEF1, ARHGEF10, ARHGEF10L, ARHGEF11, ARHGEF12, ARHGEF17, ARHGEF18, ARHGEF2, ARHGEF25,
ARHGEF26, ARHGEF26-AS1, ARHGEF28, ARHGEF3, ARHGEF37, ARHGEF39, ARHGEF40, ARHGEF5, ARHGEF6, ARHGEF7, ARHGEF9, ARID1A, ARID1B, ARID2, ARID3A, ARID3B, ARID3C, ARID4A, ARID4B, ARID5A, ARID5B, ARIH1, ARIH2, ARIH2OS, ARK2N,
ARL1, ARL10, ARL13B, ARL14EP, ARL15, ARL16, ARL2, ARL2-SNX15, ARL2BP, ARL3, ARL4A, ARL4C, ARL4D, ARL5A, ARL5B, ARL5C, ARL6, ARL6IP1, ARL6IP4, ARL6IP5, ARL6IP6, ARL8A, ARL8B, ARL9, ARMC1,
ARMC10, ARMC2, ARMC3, ARMC5, ARMC6, ARMC7, ARMC8, ARMC9, ARMCX1, ARMCX2, ARMCX3, ARMCX4, ARMCX5, ARMCX5-GPRASP2, ARMCX6, ARMH1, ARMH3, ARMH4, ARNT, ARNT2, ARPC1A, ARPC1B, ARPC2, ARPC3, ARPC4,
ARPC4-TTLL3, ARPC5, ARPC5L, ARPIN, ARPIN-AP3S2, ARPP19, ARRB1, ARRB2, ARRDC1, ARRDC1-AS1, ARRDC2, ARRDC3, ARRDC4, ARSA, ARSB, ARSD, ARSG, ARSI, ARSJ, ARSK, ART3, ART5, ARTN, ARV1, ARVCF,
AS3MT, ASAH1, ASAH2B, ASAP1, ASAP2, ASAP3, ASB1, ASB13, ASB16, ASB16-AS1, ASB3, ASB5, ASB6, ASB7, ASB8, ASCC1, ASCC2, ASCC3, ASCL1, ASCL2, ASF1A, ASF1B, ASGR1, ASH1L, ASH2L,
ASIC1, ASIC4, ASL, ASNS, ASNSD1, ASPH, ASPHD1, ASPHD2, ASPM, ASPN, ASPSCR1, ASRGL1, ASS1, ASTE1, ASTN1, ASTN2, ASXL1, ASXL2, ASXL3, ATAD1, ATAD2, ATAD2B, ATAD3A, ATAD3B, ATAD5,
ATE1, ATF1, ATF2, ATF3, ATF4, ATF5, ATF6, ATF6B, ATF7, ATF7IP, ATF7IP2, ATG10, ATG101, ATG12, ATG13, ATG14, ATG16L1, ATG16L2, ATG2A, ATG2B, ATG3, ATG4A, ATG4B, ATG4C, ATG4D,
ATG5, ATG7, ATG9A, ATIC, ATL1, ATL2, ATL3, ATM, ATMIN, ATN1, ATOH1, ATOH7, ATOH8, ATOX1, ATP10A, ATP10D, ATP11A, ATP11B, ATP13A1, ATP13A2, ATP1A1, ATP1A1-AS1, ATP1A3, ATP1B1, ATP1B2,
ATP1B3, ATP2A1, ATP2A2, ATP2A3, ATP2B4, ATP5F1A, ATP5F1B, ATP5F1C, ATP5F1D, ATP5F1E, ATP5IF1, ATP5MC1, ATP5MC2, ATP5MC3, ATP5ME, ATP5MF, ATP5MF-PTCD1, ATP5MG, ATP5MJ, ATP5PB, ATP5PD, ATP5PF, ATP5PO, ATP6AP1, ATP6AP2,
ATP6V0A1, ATP6V0A2, ATP6V0B, ATP6V0C, ATP6V0CP3, ATP6V0D1, ATP6V0E1, ATP6V0E2, ATP6V1A, ATP6V1B2, ATP6V1C1, ATP6V1C2, ATP6V1D, ATP6V1E1, ATP6V1F, ATP6V1G1, ATP6V1G2, ATP6V1H, ATP7A, ATP7B, ATP8A1, ATP8B1, ATP8B2, ATP8B3, ATP9A,
ATP9B, ATPAF1, ATPAF2, ATR, ATRAID, ATRIP, ATRN, ATRNL1, ATRX, ATXN1, ATXN10, ATXN1L, ATXN2, ATXN2L, ATXN3, ATXN7, ATXN7L1, ATXN7L2, ATXN7L3, ATXN7L3B, AUH, AUNIP, AUP1, AURKA, AURKAIP1,
AURKB, AUTS2, AVEN, AVL9, AVPI1, AVPR1A, AVPR1B, AXDND1, AXIN1, AXIN2, AXL, AZI2, AZIN1, AZIN2, B2M, B3GALNT1, B3GALNT2, B3GALT2, B3GALT4, B3GALT5-AS1, B3GALT6, B3GAT2, B3GAT3, B3GLCT, B3GNT1,
B3GNT2, B3GNT4, B3GNT5, B3GNT8, B3GNT9, B4GALNT1, B4GALNT2, B4GALNT3, B4GALT1, B4GALT2, B4GALT3, B4GALT4, B4GALT5, B4GALT6, B4GALT7, B9D1, B9D2, BAALC, BAALC-AS2, BABAM1, BABAM2, BACC1, BACE1, BACE2, BACH2,
BAD, BAG1, BAG2, BAG3, BAG4, BAG5, BAHCC1, BAHD1, BAIAP2, BAIAP2L1, BAK1, BAMBI, BANF1, BANK1, BANP, BAP1, BARD1, BARHL1, BARHL2, BARX1, BASP1, BATF2, BATF3, BAX, BAZ1A,
BAZ1B, BAZ2A, BAZ2B, BBC3, BBIP1, BBLN, BBOF1, BBS1, BBS10, BBS12, BBS2, BBS4, BBS5, BBS7, BBS9, BBX, BCAM, BCAP29, BCAP31, BCAR1, BCAR3, BCAS2, BCAS3, BCAS4, BCAT1,
BCAT2, BCCIP, BCDIN3D, BCKDHA, BCKDHB, BCKDK, BCL10, BCL11A, BCL11B, BCL2, BCL2A1, BCL2L1, BCL2L10, BCL2L11, BCL2L12, BCL2L13, BCL2L2, BCL2L2-PABPN1, BCL3, BCL6, BCL6B, BCL7A, BCL7B, BCL7C, BCL9,
BCL9L, BCLAF1, BCO1, BCO2, BCOR, BCR, BCS1L, BDH2, BDKRB1, BDKRB2, BDNF, BDNF-AS, BDP1, BEAN1, BECN1, BEND3, BEND5, BEND6, BEST4, BET1, BET1L, BEX1, BEX4, BEX5, BFAR,
BFSP1, BGN, BHLHA15, BHLHA9, BHLHE22, BHLHE40, BHLHE41, BHMT2, BICC1, BICD1, BICD2, BICDL1, BID, BIK, BIN1, BIN3, BIRC2, BIRC3, BIRC5, BIRC6, BIVM, BKGD, BLCAP, BLK, BLM,
BLMH, BLOC1S1, BLOC1S1-RDH5, BLOC1S2, BLOC1S3, BLOC1S4, BLOC1S5, BLOC1S5-TXNDC5, BLOC1S6, BLVRA, BLVRB, BLZF1, BMAL1, BMAL2, BMERB1, BMF, BMI1, BMP1, BMP2, BMP2K, BMP3, BMP6, BMP8A, BMP8B, BMPER,
BMPR1A, BMPR1B, BMPR2, BMS1, BMS1P4, BNC1, BNC2, BNIP1, BNIP2, BNIP3, BNIP3L, BOC, BOD1, BOD1L1, BOK, BOK-AS1, BOLA1, BOLA3, BOLA3-DT, BOLL, BOP1, BORA, BORCS6, BORCS7, BORCS7-ASMT,
BPGM, BPHL, BPNT1, BPTF, BRAF, BRAP, BRAT1, BRCA1, BRCA2, BRCC3, BRD1, BRD3, BRD4, BRD7, BRD8, BRD9, BRF1, BRF2, BRI3, BRI3BP, BRINP1, BRINP2, BRINP3, BRIP1, BRIX1,
BRK1, BRME1, BRMS1, BRMS1L, BROX, BRPF1, BRPF3, BRSK1, BRSK2, BRWD1, BRWD1-AS1, BRWD3, BSCL2, BSDC1, BSG, BSN, BSN-DT, BST1, BST2, BTAF1, BTBD1, BTBD10, BTBD19, BTBD2, BTBD3,
BTBD6, BTBD7, BTBD8, BTBD9, BTC, BTD, BTF3, BTF3L4, BTG1, BTG2, BTG3, BTG4, BTN1A1, BTN2A1, BTN2A2, BTN2A3P, BTN3A1, BTN3A2, BTN3A3, BTRC, BUB1, BUB1B, BUB3, BUD13, BUD31,
BYSL, BZW1, BZW2, C10orf53, C10orf67, C10orf88, C10orf95, C11orf24, C11ORF48, C11orf52, C11orf58, C11orf65, C11orf68, C11orf71, C11orf87, C11orf91, C11orf96, C12orf42, C12orf43, C12orf56, C12orf57, C12orf60, C12orf71, C12orf75, C14orf119,
C14orf132, C14orf39, C14orf93, C15orf40, C15orf61, C16orf46, C16orf86, C16orf95, C17orf100, C17orf107, C17orf58, C17orf75, C18ORF21, C18orf32, C18orf54, C19orf12, C19orf25, C19orf44, C19orf47, C19orf48P, C19orf53, C19orf73, C1D, C1GALT1, C1GALT1C1,
C1orf115, C1orf122, C1orf159, C1orf174, C1orf198, C1orf21, C1orf216, C1orf220, C1orf35, C1orf50, C1orf52, C1orf53, C1orf54, C1orf56, C1orf74, C1orf94, C1QBP, C1QL1, C1QL3, C1QL4, C1QTNF1, C1QTNF2, C1QTNF3, C1QTNF4, C1QTNF6,
C1R, C1RL, C1RL-AS1, C1S, C20orf144, C20orf96, C21orf58, C21orf91, C21orf91-OT1, C22orf15, C22orf23, C22orf39, C22orf46P, C2CD2, C2CD2L, C2CD3, C2CD4A, C2CD5, C2orf15, C2orf42, C2orf68, C2orf69, C2orf76, C3orf18, C3orf36,
C3orf38, C3orf52, C3orf62, C3orf70, C3orf80, C4orf33, C4orf36, C4orf46, C5orf15, C5orf22, C5orf24, C5orf34, C5orf52, C5orf63, C6orf118, C6orf120, C6orf132, C6orf141, C6orf52, C6orf62, C6orf89, C7orf25, C7orf57, C8G, C8orf33,
C8orf34, C8orf44, C8orf44-SGK3, C8orf48, C8orf58, C8orf76, C8orf82, C9orf163, C9orf40, C9orf43, C9orf50, C9orf72, C9orf78, C9orf85, CA11, CA12, CA13, CA14, CA2, CA3, CA5B, CA5BP1, CA7, CA8, CAAP1,
CAB39, CAB39L, CABCOCO1, CABIN1, CABLES1, CABLES2, CABP1, CABYR, CACFD1, CACHD1, CACNA1A, CACNA1C, CACNA1G, CACNA1S, CACNA2D1, CACNA2D3, CACNB1, CACNB2, CACNB3, CACNB4, CACNG4, CACNG6, CACNG8, CACTIN, CACTIN-AS1,
CACUL1, CACYBP, CAD, CADM1, CADM2, CADM4, CADPS, CADPS2, CAGE1, CAHM, CALB1, CALB2, CALCA, CALCB, CALCOCO1, CALCOCO2, CALCRL, CALD1, CALHM2, CALM1, CALM2, CALM3, CALR, CALR3, CALU,
CALY, CAMK1, CAMK1D, CAMK1G, CAMK2D, CAMK2G, CAMK2N1, CAMK2N2, CAMK4, CAMKK1, CAMKK2, CAMKMT, CAMLG, CAMSAP1, CAMSAP2, CAMTA1, CAMTA2, CAND1, CAND2, CANT1, CANX, CAP1, CAP2, CAPG, CAPN1,
CAPN10, CAPN15, CAPN2, CAPN5, CAPN7, CAPNS1, CAPRIN1, CAPRIN2, CAPS2, CAPZA1, CAPZA2, CAPZB, CARD10, CARD16, CARD19, CARD6, CARD8, CARD9, CARF, CARHSP1, CARINH, CARM1, CARNMT1, CARNS1, CARS1,
CARS2, CASC15, CASC2, CASC3, CASD1, CASK, CASKIN1, CASKIN2, CASP10, CASP2, CASP3, CASP4, CASP6, CASP7, CASP8, CASP8AP2, CASP9, CASS4, CAST, CASZ1, CAT, CATSPER2P1, CATSPERD, CATSPERE, CATSPERG,
CATSPERT, CAV1, CAV2, CBARP, CBFA2T2, CBFB, CBL, CBLB, CBLL1, CBLN3, CBR1, CBR3, CBR4, CBS, CBX1, CBX2, CBX3, CBX3P2, CBX4, CBX5, CBX6, CBX7, CBX8, CBY1, CC2D1A,
CC2D1B, CC2D2A, CC2D2B, CCAR1, CCAR2, CCBE1, CCDC102A, CCDC102B, CCDC106, CCDC107, CCDC110, CCDC112, CCDC117, CCDC12, CCDC121, CCDC122, CCDC124, CCDC126, CCDC127, CCDC13, CCDC134, CCDC136, CCDC137, CCDC138, CCDC14,
CCDC140, CCDC142, CCDC144BP, CCDC144CP, CCDC146, CCDC148, CCDC149, CCDC15, CCDC150, CCDC152, CCDC157, CCDC159, CCDC160, CCDC163, CCDC167, CCDC169, CCDC169-SOHLH2, CCDC170, CCDC171, CCDC174, CCDC175, CCDC177, CCDC178, CCDC18, CCDC180,
CCDC181, CCDC184, CCDC185, CCDC186, CCDC22, CCDC24, CCDC25, CCDC28A, CCDC28B, CCDC32, CCDC34, CCDC38, CCDC39, CCDC40, CCDC42, CCDC43, CCDC47, CCDC50, CCDC51, CCDC57, CCDC59, CCDC6, CCDC61, CCDC62, CCDC66,
CCDC69, CCDC7, CCDC71, CCDC71L, CCDC73, CCDC74A, CCDC74B, CCDC77, CCDC78, CCDC8, CCDC80, CCDC81, CCDC82, CCDC83, CCDC85A, CCDC85B, CCDC85C, CCDC86, CCDC87, CCDC88A, CCDC88C, CCDC89, CCDC9, CCDC90B, CCDC92,
CCDC93, CCDC97, CCDC9B, CCL2, CCM2, CCNA1, CCNA2, CCNB1, CCNB1IP1, CCNB2, CCNC, CCND1, CCND2, CCND3, CCNDBP1, CCNE1, CCNE2, CCNF, CCNG1, CCNG2, CCNH, CCNI, CCNJ, CCNJL, CCNK,
CCNL1, CCNL2, CCNO, CCNT1, CCNT2, CCNYL1, CCP110, CCPG1, CCR10, CCRL2, CCS, CCSAP, CCSER1, CCSER2, CCT2, CCT3, CCT4, CCT5, CCT6A, CCT6A2P, CCT6A3P, CCT6B, CCT7, CCT8, CCZ1,
CCZ1B, CD109, CD14, CD151, CD160, CD164, CD1D, CD200, CD24, CD248, CD274, CD276, CD2AP, CD2BP2, CD302, CD320, CD34, CD38, CD40, CD44, CD46, CD47, CD55, CD58, CD59,
CD63, CD68, CD72, CD81, CD82, CD83, CD8A, CD9, CD99L2, CDA, CDADC1, CDAN1, CDC123, CDC14A, CDC14B, CDC16, CDC20, CDC20B, CDC23, CDC25A, CDC25B, CDC25C, CDC26, CDC27, CDC34,
CDC37, CDC37L1, CDC40, CDC42, CDC42BPA, CDC42BPB, CDC42EP1, CDC42EP2, CDC42EP3, CDC42EP4, CDC42EP5, CDC42SE1, CDC42SE2, CDC45, CDC5L, CDC6, CDC7, CDC73, CDCA2, CDCA3, CDCA4, CDCA5, CDCA7, CDCA7L, CDCA8,
CDCP1, CDCP2, CDH10, CDH11, CDH13, CDH18, CDH2, CDH24, CDH3, CDH4, CDH6, CDH8, CDHR1, CDHR2, CDIN1, CDIP1, CDIPT, CDK1, CDK10, CDK11A, CDK11B, CDK12, CDK13, CDK14, CDK15,
CDK16, CDK17, CDK18, CDK19, CDK2, CDK20, CDK2AP1, CDK2AP2, CDK4, CDK5, CDK5R1, CDK5R2, CDK5RAP1, CDK5RAP2, CDK5RAP3, CDK6, CDK7, CDK8, CDK9, CDKAL1, CDKL1, CDKL2, CDKL3, CDKL4, CDKL5,
CDKN1A, CDKN1B, CDKN1C, CDKN2A, CDKN2A-AS1, CDKN2AIP, CDKN2B, CDKN2B-AS1, CDKN2C, CDKN2D, CDKN3, CDNF, CDO1, CDON, CDPF1, CDR2, CDR2L, CDRT15P3, CDS1, CDS2, CDT1, CDV3, CDYL2, CEBPA, CEBPB,
CEBPD, CEBPG, CEBPZ, CECR7, CELF1, CELF4, CELF6, CELSR1, CELSR2, CELSR3, CEMIP, CEMP1, CENATAC, CEND1, CENPA, CENPB, CENPBD1P, CENPC, CENPE, CENPF, CENPH, CENPI, CENPK, CENPL, CENPM,
CENPN, CENPO, CENPP, CENPQ, CENPS, CENPS-CORT, CENPT, CENPU, CENPV, CENPW, CEP104, CEP112, CEP120, CEP126, CEP131, CEP135, CEP15, CEP152, CEP162, CEP164, CEP170, CEP170B, CEP19, CEP192, CEP250,
CEP290, CEP295, CEP350, CEP41, CEP44, CEP55, CEP57, CEP57L1, CEP63, CEP68, CEP70, CEP72, CEP76, CFAP107, CFAP119, CFAP161, CFAP184, CFAP206, CFAP20DC, CFAP210, CFAP263, CFAP276, CFAP298, CFAP299, CFAP300,
CFAP410, CFAP418, CFAP65, CFAP68, CFAP73, CFAP77, CFAP90, CFAP97D1, CHCT1, CHLSN, CIMIP2C, CIMIP5, CIMIP6, CIROZ, CLBA1, CLMB, COA8, COQ8A, COQ8B, COXFA4L3, CPAP, CPLANE1, CRYBG1, CSTPP1, CYBC1,
CYREN, CZIB, DCPH1, DEMA1, DEPP1, DEUP1, DGLUCY, DIPK2A, DMAC2, DMAC2L, DNAAF19, DNAAF8, DNAAF9, DNAI7, DOCK8-AS1, DORIP1, DRC2, EMSY, EPCIP-AS1, EPOP, ERG28, FAAP100, FAAP20, FAAP24, FAM174C,
FAM241A, FAM241B, FERRY3, FIMP1, FIRRM, FMC1, FNDC11, FSAF1, GATD3, GET3, GOLM2, GON7, GPAT3, GPAT4, GPRASP3, GRK2, GRK3, HAPSTR1, HDHD5-AS1, HDIP1, HIKESHI, HOATZ, HPF1, HROB, IFTAP,
IHO1, ILRUN, INAVA, INSYN1, INTS13, INTS15, IRX2-DT, JHY, KCNJ5-AS1, KICS2, KNL1, KYAT1, KYAT3, LIAT1, LINC01621, LINC02693, LINC02817, LINC02872, LINC02875, LINC02897, LINC02908, LINC02913, LINC03042, LTAP1, LY6S-AS1,
MACIR, MAIP1, MAPDA, MCUB, MEIOC, METTL26, MICOS13, MIR1915HG, MISO1, MIX23, MOSMO, MRNIP, MTNAP1, MTRES1, MTRFR, MYG1, NAXD, NAXE, NCBP3, NDUFAF8, NICOL1, NKAPD1, NOCT, NOPCHAP1, ODAD1,
ODAD2, ODAD3, ODR4, PAK6-AS1, PALM2AKAP2, PAXX, PCOTH, PEAK3, PEX39, PGCKA1, PGGHG, PHAF1, PIERCE1, POLR1G, POPDC1, POPDC1-AS1, PRMT2IP, PRXL2C, QNG1, QTGAL, RAB5IF, RBIS, REX1BD, RIMOC1, RIOX1,
RLIG1, RMC1, RMP64, RNF32-DT, RPP38-DT, RTL10, RTRAF, RUSF1, S1PR3, SAMTOR, SELENOH, SGF29, SHFL, SHLD1, SLF1, SLIRP-OT1, SMIM29, SNHG28, SNHG32, SPACA9, SPINDOC, SPMAP1, SPMIP4, SPOUT1, SPRING1,
STMP1, STUM, SVBP, TCIM, TEDC1, TEDC2, TIMM29, TLE5, TMEM121B, TMEM132E-DT, TMEM250, TMEM266, TMEM267, TMEM268, TOP6BL, TRAPPC14, TRIR, TRMO, TSLIG2, TWNK, UQCC6, VMA22, VPS35L, VPS50, VSIR,
VXN, WASHC3, WDCP, XTBD1, YJU2, YJU2B, YWHAH-AS1, ZFTA, ZNF22-AS1, ZNG1A, ZNG1B, ZNG1C, ZNG1E
